Organism: Rattus norvegicus
Source: Gene Ontology annotations
Aspect: biological process
Evidence codes: IBA biological aspect of ancestor; ISO sequence orthology

Genes annotated directly (1):
- Siglec1 (sialic acid binding Ig like lectin 1): involved in, IBA; ISO

GO term: clathrin-dependent endocytosis of virus by host cell
Any clathrin-mediated endocytosis that is involved in the uptake of a virus into a host cell. Begins by invagination of a specific region of the host cell plasma membrane around the bound virus to form a clathrin-coated pit, which then pinches off to form a clathrin-coated endocytic vesicle containing the virus.
Identifier: GO:0075512
Synonyms: clathrin-mediated endocytosis of virus by host cell; viral penetration via clathrin-mediated endocytosis
Parent terms: is a receptor-mediated endocytosis of virus by host cell; is a clathrin-dependent endocytosis
